Transcription factor: BcDNA:LD28680 (uncharacterized protein)
Species: Drosophila melanogaster
Database: TFLink, small-scale evidence

Targets (1):
- TkR86C (Tachykinin-like receptor at 86C): electrophoretic mobility shift assay [REDfly]; PMID 20965965, 7547478
